GO term: positive regulation of trophoblast cell migration
Species: Bos taurus
Database: Gene Ontology annotations
Description: Any process that activates or increases the frequency, rate or extent of trophoblast cell migration.
Identifier: GO:1901165
Synonyms: up regulation of trophoblast cell migration; up-regulation of trophoblast cell migration; upregulation of trophoblast cell migration
Parent terms: is a positive regulation of cell migration; is a positive regulation of developmental process; is a positive regulation of multicellular organismal process; is a regulation of trophoblast cell migration; is a positive regulation of reproductive process
Regulates: positively regulates trophoblast cell migration
Aspect: biological process
Evidence codes: IEA electronic annotation; ISS sequence or structural similarity

Genes annotated directly (4):
- AGO2 (argonaute RISC catalytic component 2): involved in, IEA
- C1QBP (complement C1q binding protein): involved in, ISS; IEA
- SYDE1 (synapse defective Rho GTPase homolog 1): involved in, IEA
- ACVR1B (activin A receptor type 1B): involved in, IEA
